Cells - Cultured Fibroblasts Female 60-69
Homo sapiens, Enrichr library GTEx Tissues V8 2023

Set type: genes expressed above or below average in a tissue or tissue sample
Resource: https://gtexportal.org/home/

Up-regulated or higher (100):
MME, COL6A3, COL1A1, ALDH1L2, FN1, FRMD6, RCN3, COL5A2, PXDN, SLC2A10, GPX8, STT3A, TRAM1, DSEL, IGF2BP2, KCNK2, CCBE1, PSG5, CALU, SERPINH1, THBS1, OPN3, P3H1, RECK, CTHRC1,
HS3ST3B1, NT5E, IKBIP, FBN2, TMEM119, LOX, MRC2, EIF2AK4, IGF2BP3, P4HA2, PAPPA, ADAMTS2, TWIST1, ADAM9, FBN1, CCDC80, DKK1, HIF1A, CALR, GREM1, STC2, GALNT5, ARSJ, TGFBI, TXNRD1,
COL12A1, DUSP10, ITGBL1, CLEC11A, PCOLCE, OSTC, CEMIP, VGLL3, PRR16, ANXA2, PLOD1, FKBP10, SERPINE1, COL1A2, ULBP3, LGALS1, KDELR3, STEAP1B, CUL4B, SEC22B, FAP, GANAB, RCN1, ANXA5, ADAM12,
PCDHGB4, MYOF, KIF20A, PCDHGA11, GPR176, LOXL2, PDIA6, YIPF5, PCDHGA12, HOXC8, PTX3, TRAM2, LMAN1, PCDH18, GCNT1, NID2, NECTIN3, PLOD2, WNT5A, CKAP4, TWIST2, TNFRSF10D, CD109, STEAP1, FKBP14
